IkappaB kinase complex binding
Mus musculus, Gene Ontology annotations

Binding to a IkappaB kinase complex.

Identifier: GO:0106137
Parent terms: is a protein-containing complex binding
Aspect: molecular function
Evidence codes: IEA electronic annotation; ISO sequence orthology

Genes annotated directly (2):
- Dnaja3 (DnaJ heat shock protein family (Hsp40) member A3): enables, ISO
- Map3k13 (mitogen-activated protein kinase kinase kinase 13): enables, IEA; ISO
